SMC2
Homo sapiens, Harmonizome dataset Pathway Commons Protein-Protein Interactions

structural maintenance of chromosomes 2. Members of the structural maintenance of chromosomes, or SMC, family (e.g., SMC1A; MIM 300040) are critical for mitotic chromosome condensation in frogs and for DNA repair in mammals.[supplied by OMIM, Nov 2010] (NCBI Entrez Gene Database, 10592)

Link: http://www.ncbi.nlm.nih.gov/gene/10592
Set type: interacting protein
Association: protein-protein associations from low-throughput or high-throughput protein-protein interaction data
Measurement: association by data aggregation

Genes (1438):
PKP3, CFL1, ANXA7, SYNJ2BP, DHX57, RAB21, UTRN, MMS19, MET, GOPC, DDR1, GSDME, PAK4, ATP6V1C1, SRSF5, TMED10, RPL22, PCBP1, INTS13, FBL, SMAD4, CASK, SRSF2, SCRIB, PRAF2,
RPL31, YEATS4, H3C15, RPS16, HSP90B1, ABCB7, SOX2, CCT6A, AIMP1, YY1, GNB3, DSG1, VPS35, VAPB, SACM1L, SEC31A, DOCK2, DST, PRCC, NF1, ALDH3A2, ZWINT, VAPA, PDS5A, XPO1,
ERLIN1, ATP1A1, TIAL1, RPL4, UBE2Q1, EIF2B4, HSPD1, NDUFS3, RPS18, CALR, MYO15B, NUP37, SUPT16H, MAGED2, HNRNPA1, SEPTIN2, HELLS, USP48, RANBP1, UNC45A, NUP93, SNX3, DNMT3B, ATP6V1G1, EIF4A3,
H2AZ1, TEC, XPO6, NSF, TRUB1, TBL1XR1, MOGS, RIF1, CBX5, ILKAP, EPB41L2, RCOR1, ASAH1, PIK3R1, GPS2, PITPNA, ATR, EXOC2, PLRG1, RPL12, H2AC20, RAB17, PTP4A3, MEX3C, GEMIN5,
DPM1, GTF3C4, STAB1, VTA1, POLR3E, PLIN3, RPL24, SPTAN1, EIF3E, ZNRD2, GCN1, LIG4, TANC2, HLA-A, PABPC1, SNRNP40, SF3A2, ATP6V1E1, SIK2, PTBP1, HSPH1, CDK9, MLH1, KRT9, ABCC5,
WDR5, KRT15, PSEN1, VTI1A, ASS1, NEK6, KPNB1, RPA3, ORC3, GATAD2A, OLA1, TOX4, ACTR1A, SEC24C, CDC16, PSMB4, RPS3, FLNB, DDX19B, CSNK2A1, SCYL2, IRS4, DNAJA2, SETX, BTAF1,
NUP133, TNPO1, LARS1, DIAPH3, FGD4, XRCC5, MAPK1, PPP5C, SPR, EXOC4, PDS5B, SF3A1, TFRC, LMO7, SLC25A1, NCAPH, DUSP3, WDR33, IQGAP2, KARS1, MTREX, RPL36, ANXA4, ERAL1, ARFGEF2,
EIF2B1, UBE2S, VPS4A, HRNR, UHRF1, DDX46, RPP30, GTF3C3, SHC1, SMARCAD1, GOLIM4, XPOT, ZNF638, PRP4K, ANKRD11, CCN1, SRRM1, DIAPH1, UBD, RBM17, ZC3HC1, WDR18, MYO9B, PPFIA1, SEH1L,
NOP2, EPS8L3, BAZ1B, RBM45, ADNP, SFT2D3, RANBP17, ATG5, MBD3, HOOK1, CDC73, PRKAR2A, BZW2, RPS6KA3, ADAM10, EXOC3, NSUN2, SMC4, RPL7A, SMARCC2, MTA2, PPP2R1B, CNN2, KLC4, EIF3G,
TNFRSF10D, DLST, NR2F6, KIF27, CANX, SEPTIN11, CHD3, HIC2, SCFD1, BRD4, TARDBP, PRMT1, RPS5, CCT2, RPL13, RAB35, RALY, POGZ, RPN1, GTPBP4, HNRNPDL, DDX41, WDR77, H1-1, SEC23A,
ARL2, KRT13, NOLC1, SMC1A, CDK12, DRG1, SMARCD1, PRPF19, CSE1L, AFG2B, PRKAB1, TMOD3, RAPGEF4, SMCHD1, MED16, NRG1, SIK3, RRP12, FYTTD1, PLEKHG3, SEC23B, KRT8, TUBG1, WIZ, HNRNPAB,
NIP7, CLP1, NUP153, SCAMP2, EP400, VIM, SUGT1, INTS3, KRT80, RPS28, ACOT11, CAND1, SCAMP1, POLR2B, ZNF121, ANXA6, EIF2B2, ANAPC7, COPZ1, DHX9, STX18, EHD4, SERBP1, CTNNB1, EPS8,
MYC, DHX15, RACK1, IK, CPNE1, CDK3, SRP19, SEPTIN10, PTPN14, ATP5F1A, RBMX, AP2B1, SCFD2, RO60, DDX17, PSMA1, SLC25A13, KNL1, MAD1L1, IPO13, POLR2E, CALCOCO2, CLTA, HIGD1A, KPNA2,
U2SURP, CHERP, SNW1, ACOX1, ATRX, SSUH2, DCTN2, FIP1L1, YLPM1, SND1, PPP2CA, HNRNPUL1, RAB5C, CAMK2G, P4HA1, DDX20, ILF3, VPS4B, AP3D1, ELF2, SRSF11, EXOC6, ARHGEF10L, ANXA5, SRP54,
NSMCE3, MORF4L2, CHD7, SF3A3, ECT2, PAK1, EIF4A2, USP39, PAXIP1, BZW1, UBA5, THOC2, RAB14, BAZ1A, CLASP1, INTS8, ARHGAP35, AASS, TJP1, MYH9, ATP2A2, CARD10, FER, KIF1A, DOCK8,
MAP2K3, STAG2, DSP, SYNCRIP, SRP72, STK4, TMPO, TNFAIP2, SNRPA1, PRPF6, SRSF6, RPL10, TAF5L, DNAJB6, ITGB4, PNN, ATP6V1A, RTCB, PCNT, HLTF, POLD1, RABAC1, GTF2I, CHTF18, CPSF3,
MLKL, FRMPD3, KIF20B, CHMP1A, RNF2, RAVER1, RAC1, MYO9A, MYO5C, RPL13A, FLOT1, EWSR1, DDX39A, DDX23, CHMP1B, UBA52, NCAPD3, SEPTIN14, HACL2, DPF2, BLM, TSG101, CTNND1, SEL1L, RABL3,
UCHL5, OSBPL10, LRPPRC, RUVBL2, RASL11A, YWHAB, CCNT1, ARGLU1, SLC30A9, ANXA2, XRN1, DGKK, USP24, PSMD2, CADPS2, PSMC3, HASPIN, IPO9, DYNC1LI2, CCDC50, UNC93B1, STAM, RAD21, DDX3X, NELFCD,
BUB1, PSMA6, MRPS22, TOM1, XRCC6, SRP14, SNAP23, U2AF1, NR2C2, CNOT10, CTNNA1, KPNA1, MAP2K2, CSNK1A1, CAT, ATP6V0D1, TRAPPC4, AKAP8L, PDCD6, PSMB5, PARVA, ATP6V1C2, PLEKHH1, IRAK1, PSMA7,
PPM1D, STEAP3, HSD17B4, AZI2, RBM10, IGF2BP2, VPS26A, MARK1, WASHC2A, RARS1, EGFR, SIN3A, LONP1, KHDRBS1, DYNLL1, APOB, PPP1CA, IARS1, TAF9, HNRNPU, LRWD1, SNRPD1, KRT1, EFTUD2, TAF12,
AIDA, CHMP2A, MSH2, C1QBP, RACGAP1, RING1, SNX2, EPB41L3, GOLPH3, EXOSC10, CHD8, KIF4A, SUB1, PRKAB2, COPB1, MED12L, TOP2A, TUBGCP3, GAK, SSR4, SNRPD3, RPS10, STAT3, NDUFA8, KLC2,
EIF3H, HTATSF1, USP8, RPS3A, VPS33A, SART1, NDUFS2, SQSTM1, HNRNPM, PSMA5, NCOR1, SHOC2, COPG1, UPF1, TJP2, URGCP, MED4, DISC1, NEDD8, MAPK7, STX12, RAE1, ITPK1, RABEP1, PLA2G4A,
TNIK, CHP1, MAD2L1, KPNA4, GTF3C2, CDIPT, ARF1, PELP1, ARL1, RPSA, PLEKHA5, LARP1, BCLAF1, ELMO3, VPS28, KRT19, EIF2S3, SNRNP200, RIOK1, USE1, SNX12, HNRNPL, RPL23, NRBP1, MTA3,
RAB43, SGK3, ORC2, NDUFA5, TPR, KRT77, STX17, STK33, PSMD4, LUC7L2, IQGAP1, EIF4A1, DNAJA1, PSMC5, SNX14, GOLGB1, SMARCC1, HNRNPR, HIRA, PTP4A1, GIGYF2, LAMP1, NUMA1, WRNIP1, TAP1,
RAP2B, GEMIN4, MCM7, BLOC1S6, DYNC1LI1, VAMP8, PRPF40A, NIPBL, DIMT1, ERCC6L, DEPDC7, IDH3B, SENP3, SMARCE1, MATR3, HCFC1, GNL3, H2BC21, RTN3, VAMP3, CAB39, MAP3K11, YWHAG, CDKN2AIP, COG3,
RAB10, HDAC6, RNGTT, MCM2, UBN1, HSPA5, PGAM5, RPS4X, THRAP3, RXRB, UBE2M, CPNE3, ANAPC2, PDHB, RINT1, INTS1, RPS6KA6, MORF4L1, STX3, RPL11, DNAJC10, GRIPAP1, HNRNPUL2, BCL7C, NELFB,
ERLIN2, TAP2, DSC1, FUS, FERMT1, NOP56, MARK3, FAF1, CPSF1, MRPS27, ELP1, G3BP1, RPL30, SAR1A, GTF3C1, EIF3F, RPL27, WAPL, RALB, NFKB2, MYCBP2, SEC61B, TRAPPC3, EIF5B, RBM39,
SNRPD2, CDC27, HBS1L, PKN2, ARL6IP1, RAB1A, GNAI1, RPL15, AGRN, CEPT1, PRKAG2, NAP1L1, CSTF3, GAPDH, HAUS7, STX5, RPS19, RPL5, SEC31B, EDC4, RPL8, SEPTIN7, NUDT21, EIF2S1, YTHDC2,
GSTK1, EEF1G, STX16, SIGMAR1, CNOT12, BCR, THAP1, ALYREF, PKN1, KIF5B, AURKA, API5, DIDO1, EIF4G2, TP53BP2, VRK1, POLR3D, RAF1, KLB, YWHAQ, BCAS2, NACC1, ANXA3, RAB13, RBX1,
CDK5, GSPT1, IDH3A, TNK1, HNRNPA0, RAN, PRKAA2, SKP1, SRRM2, PSMD13, RFC2, LGALS3BP, MAP7, RPS8, CCT7, XPO5, GNB1, RPS6KB2, PTPN1, ZNF326, STARD5, UBC, USH1C, RAB5B, NR2F2,
AP1M2, PFKP, PKM, ECSIT, VAMP7, AGK, VPS33B, KRT6A, AKT1S1, GOSR2, MPP2, GEMIN6, FNBP1L, PUM1, TBC1D4, HSPA12A, SACK1H, PSME4, STAT1, KRT2, NUF2, SDF4, H2BC13, YBX1, PHB1,
PPP1CB, RPS6KA1, IST1, PARVB, EIF2B5, PRKCA, DDX1, STK24, CKAP4, GTPBP1, FANCD2, IKBKG, VPS36, DOCK6, UCHL3, CPSF4, PIM1, TRIM21, TRIP12, IPO5, COPA, LRCH4, PRKAG1, TM9SF1, RPS26,
CUL1, PIK3C2B, RAD18, RPS11, DHX8, NUP50, PIN1, ACOT8, RBM4, EXOSC6, RAB19, RPS13, TXLNG, HSPA1B, TTC27, ABR, NRAS, DDX42, IDH3G, RAB33B, RPS12, ZW10, KRT10, ZC3HAV1, HSPA6,
NSUN5, RPS6, EEFSEC, EPRS1, CCNB2, PLEKHF2, HDAC1, KRT16, EXOC8, VPS18, HNRNPF, RHOA, MRPS34, RPS25, NUCLEOLIN, JAK1, CCT3, PPP6C, CSK, MYO7B, RPL3, ARG1, G3BP2, CKAP5, COPS6,
POLE, SHB, VPS51, KIFC1, FASN, SPTLC1, NQO2, TUBA4A, KMT2D, CAPG, HSP90AA1, BRD8, SYNE2, TRAP1, ATP6V1B2, GSK3A, RPL18, ANLN, UBE3C, NCOR2, NDC80, ATP6V1D, PRKAA1, DNM2, GMPS,
KRT5, SFPQ, SNAPC4, HGS, IGF2BP1, KDM1A, SUCLG1, ABCF1, SLC25A11, CAPZA1, EIF3A, RAP1A, MSH6, APBB1IP, EIF3I, UPF2, KIF2A, MAPRE1, KANSL1, DAP3, FLG2, MVP, CCT4, DNMBP, SNF8,
CASP4, PRPF3, ATP5F1C, RAB23, RAB18, YWHAZ, EEA1, DHX30, CHMP5, GPRC5A, RIMS1, IKBKE, RALA, PSMA4, CNPY3, CDK1, PLEKHA2, MDN1, NBN, STXBP2, MOSPD2, AP3B1, BIN1, MARK4, AAK1,
RSF1, SLC25A3, DLAT, HLA-B, CCND1, ETFA, CENPV, BID, TANK, LRRC47, EIF2B3, COPG2, DYNC1H1, IQGAP3, RPL7, RABL6, LIMS1, SNX1, SCAMP3, CDK4, NIBAN2, RUVBL1, PLOD3, RAB6A, NCAPH2,
PDCD6IP, CLINT1, HADHB, KRT6B, DCTN1, EPHA2, SPTBN1, PRPF8, SUMO2, ARL8A, SHROOM3, PLK1, PCBP2, DCD, ADRM1, TUBGCP2, STXBP3, RAB8A, RPS6KA4, RAB11B, EPS8L2, DDX6, DDX47, STX4, CSNK2B,
SMARCA5, NCAPD2, GANAB, XPO4, ARHGEF2, JUP, IPO7, LIN7C, SEC22B, SEPTIN8, XPO7, RBBP5, CSNK2A2, GRB2, TUBA3E, XRN2, PLA2G4B, KIF2C, NUP155, ACTN4, RHEB, DNAJC13, AIMP2, RPS24, DDX52,
PRPF4, MRPS31, EHMT1, PTK2, ERCC3, AURKB, BRD2, SLC25A12, MARK2, COPS5, LDLRAP1, EXOC1, PRDX1, MAGEE2, LRRC1, NEK9, SRSF3, RPL23A, EHD1, BCCIP, HNRNPA2B1, OXSR1, RAP1GDS1, CHD1L, NUP107,
INTS12, ULK3, ATP5MF, NAT10, TBK1, RAB3GAP1, PSMC4, KIF11, SREK1, CWC15, SRSF7, PICALM, ALDH1B1, RNF17, HNRNPH1, PPP1R7, PABPN1, RNF32-DT, SNX13, ATP6V0C, SFI1, ENAH, UMPS, PFKM, RNH1,
SNRPB2, MELK, WASF2, GNAI3, LENG9, DOCK1, ACTB, KIF21A, CAMKK2, IPCEF1, GNA11, CAD, KRT14, PHGDH, HNRNPD, PDLIM7, SNX4, TRIP13, SF3B2, BCAP31, BRIX1, FANCI, CDC5L, TRRAP, PHB2,
EXOC5, H4C6, RAB5A, VPS16, GSK3B, ARF4, HLA-C, PCF11, INTS6, CHEK1, RFC4, GLYR1, STOML2, TLN2, ACIN1, PPM1A, EEF1D, ZNF281, COG4, PDPK1, TRMT1L, ROCK2, GDI2, ARF6, MSH3,
PLEK2, RPL10A, ASPSCR1, TNFAIP8, GAA, MAPK8IP3, ELAVL1, VASP, PUF60, SNX5, PSMD1, METTL13, GBF1, RBM14, USP9X, LRP10, RNF130, CDC42, UBR2, FUBP1, NFIC, RAB9A, TUBA1B, TNK2, ACTR2,
RANGAP1, PLS1, BUB1B, DNM1L, HSPB1, RBM7, AHNAK, PPP4R3A, LGR5, OAT, RB1, FBXO6, MAPKAP1, TUBB1, COMMD3, EIF3C, NCAPG2, GTF3C5, KRT18, FBXW7, POLR2A, TUFM, SYK, KRT7, BABAM1,
SCP2, PSTPIP2, PITPNB, TRIM24, TUBB4B, DDX5, RPLP0, MAPK14, TXLNA, CDC42BPB, RPS9, DNAJA3, YWHAE, HEBP1, SEPTIN9, HNF4A, EXOC7, CNOT1, AQR, RPL18A, PSMC6, CCT8, ARID1A, VPS29, TAF1,
CDC20, RPN2, RPS6KA5, TCP1, PIK3R4, BET1, RRBP1, EIF2S2, TPX2, DYNC1I2, AP1G1, EIF3B, KIFBP, GCDH, PUM2, ANAPC1, DARS1, ARFIP1, KRT73, IFT54, PWP1, EIF3L, ILF2, RRAS2, SUMO1,
NDUFS1, CTTN, HSPA8, ATG7, SWAP70, ATM, PPT1, SURF4, RFX1, PARP4, PSMB3, ANXA9, CPSF2, SNPH, MYOF, SRSF4, QARS, MRE11, NONO, CCT5, RPS23, SUPV3L1, DCTN3, ZBTB7C, ALB,
SYMPK, DDX19A, MAPK3, SEC61A1, EEF1A1, FBXW8, PDCD4, ANXA1, COPE, SMARCA2, HNRNPC, THOC1, ARCN1, MAPKAPK3, TTN, WASL, RAD50, VAC14, PABPC4, BMP2K, TAGLN2, ANXA11, SERPINB12, PELO, DDX39B,
ZFYVE1, CPSF7, PARP1, RAB2A, CCNB1, RPA1, KTI12, SCARB2, PSMA2, ARHGAP8, EPPK1, ARF5, RPS7, SMARCB1, COPB2, RSU1, SNRPA, POLR1C, USO1, BCAP29, HNRNPK, SF3B4, TRIM28, PSMC2, RPL19,
SNRNP70, IPO4, MAP2K7, RMND1, RPL17, RFC5, RBBP4, RBM15, NAPG, DGKQ, FHOD1, PSMB1, TOP1, SSBP1, RPS20, RANBP2, MACF1, BRD7, ERGIC3, SCAF8, RHOT2, KLC1, BUB3, TLN1, NUDC,
ATP6V1H, HDLBP, PSMD12, VAV2, STK10, KTN1, U2AF2, PLEC, TUBB, SMN2, ERCC1, GOLGA2, SF3B3, VPS25, LAS1L, MED12, NPM1, RPS14, CC2D1A, SARS1, FEN1, RBBP7, RHOT1, ILK, UBE2N,
SMAD2, TUBA1C, HUWE1, SF3B1, ABCF3, CNOT3, KRT17, STAG1, RPS15A, GOSR1, TAF15, OSBP, AFG2A, ALDH18A1, SNRPE, NCAPG, RPA2, YBX3, STK3, PPP1R9B, ZWILCH, IDS, MAX, USP10, SMC3,
PPP2R1A, RPL14, LRRC40, HADHA, RAB7A, EIF4ENIF1, DOCK5, RPS2, PSMD11, SPECC1L, TUBB3, PTBP2, DTYMK, STAMBPL1, LMNA, AP1B1, HDAC2, SLIT2, ACAP2, CAMK2D, TAOK1, MAPK8, HSP90AB1, TUBGCP4, DDB1,
VPS37B, CDC23, ARHGEF1, SMARCA4, ERGIC1, RFX5, PBRM1, AP2A1, MAP2K4, TP53BP1, PTBP3, PSMC1, GNAS, HIP1R, TTK, MTOR, ETF1, SPEN, PSMD3, BLOC1S5, PTGES2, SLC25A33, EBNA1BP2, SQOR, COL8A1,
MARS1, CHD4, LGMN, PRKDC, MYBBP1A, VIPAS39, AKAP8, TWF1, ZFPL1, GNAI2, PLEKHA7, DMAP1, SRP68, SLC25A5, UBL4A, ARAP1, PSMA3, GULP1, HTT, DDX21, CLTC, PURA, PRKCD, GATAD2B, RPS27,
ETV6, HNRNPA3, SRSF1, STARD10, CACYBP, GNA14, TFE3, SNUPN, ACTL6A, EIF2D, COPS3, CISD2, RFC3
